Gene list: SC-1751 (TIA1)
Species: Homo sapiens
Database: Harmonizome dataset NURSA Protein Complexes
Set type: protein complex
Association: protein-protein complex associations by identification of protein in complex recovered using IP-MS
Measurement: protein complex by immuno-precipitation followed by mass spectrometry

Genes (110):
SRRM2, RACGAP1, PUF60, TAF9, LARS1, SEC16A, PLIN3, TUBA1C, TUBB4B, CNOT3, TARDBP, RPL29, SF3B2, RUVBL2, RFC3, FNBP4, PDXDC1, NPM1, PCBP1, HRNR, DDIT4, RPRD2, PCBP3, RRN3, HNRNPU,
DNAJA1, WNK1, CDR2L, LMNA, RPL24, HNRNPAB, HSPA8, TUBB3, TUBB, SEPTIN7, TPX2, CLTC, MKI67, CLASP1, SEPTIN2, SEPTIN9, CNOT12, NOLC1, NCOA3, CCT2, TCOF1, POLDIP3, GAPDH, TIA1, HSP90AA1,
CCT3, RPS3, SRI, HSPA1B, THSD7A, VCP, HNRNPD, SQSTM1, TAF15, SLC25A3, HNRNPA1, TRIM28, RBM15, DDX5, ACTL6A, CCT6A, TUBB2B, NFRKB, CCT4, DIAPH3, MAGED2, VPS37A, EPRS1, RARS1, ALDOA,
CEP170, CHD4, ARFIP1, DDX46, MYH9, NUMA1, CLASP2, QKI, MATR3, TRIP13, YBX1, HSPB1, HSPA1L, TOP2A, KIF11, EIF2S1, DDX56, DYNC1LI2, PCMTD1, COPZ1, HSPA9, ZIM2, VIM, ACTG1, NDRG1,
HCFC1, HNRNPK, HDLBP, CNOT1, GOLGA4, RPSA, PCBP2, SPAG5, HSPA5, PATL1
